Organism: Homo sapiens
Source: singleCellBase
Tissue: Blood

Markers, PMID 28091601 (1):
GATA1

Markers, PMID 30810468 (1):
- XK (X-linked Kx blood group antigen, Kell and VPS13A binding protein)

Markers, PMID 30810468 (1):
- XK (X-linked Kx blood group antigen, Kell and VPS13A binding protein)

Markers, PMID 30810468 (1):
XK

Markers, PMID 32747558 (4):
- CA1 (carbonic anhydrase 1)
- CA2 (carbonic anhydrase 2)
- HBD (hemoglobin subunit delta)
- HBM (hemoglobin subunit mu)

Cell type: Erythroids, Blood
Subtypes: Immature erythroids
Papers: Massively parallel digital transcriptional profiling of single cells | Role of alternative polyadenylation dynamics in acute myeloid leukaemia at single-cell resolution | Multidimensional study of the heterogeneity of leukemia cells in t(8;21) acute myelogenous leukemia identifies the subtype with poor outcome
